microRNA set: endodermal cell fate commitment (GO:0001711)
Species: Homo sapiens
Database: miEAA, GO Annotations indirect mature

microRNAs (96):
hsa-let-7b-5p, hsa-miR-100-5p, hsa-miR-101-3p, hsa-miR-10b-3p, hsa-miR-1226-3p, hsa-miR-124-5p, hsa-miR-1262, hsa-miR-1296-5p, hsa-miR-146a-5p, hsa-miR-146b-5p, hsa-miR-155-5p, hsa-miR-1827, hsa-miR-186-5p, hsa-miR-193b-5p, hsa-miR-196b-5p, hsa-miR-197-3p, hsa-miR-19b-3p, hsa-miR-20a-5p, hsa-miR-217-5p, hsa-miR-23b-3p, hsa-miR-24-3p, hsa-miR-26a-5p, hsa-miR-26b-5p, hsa-miR-3122, hsa-miR-3133,
hsa-miR-3152-3p, hsa-miR-3170, hsa-miR-320a-3p, hsa-miR-3613-3p, hsa-miR-3672, hsa-miR-371a-5p, hsa-miR-371b-5p, hsa-miR-372-5p, hsa-miR-373-5p, hsa-miR-3913-5p, hsa-miR-3929, hsa-miR-3941, hsa-miR-411-5p, hsa-miR-4284, hsa-miR-4478, hsa-miR-450a-1-3p, hsa-miR-4635, hsa-miR-4639-3p, hsa-miR-4649-3p, hsa-miR-4659a-3p, hsa-miR-4659b-3p, hsa-miR-466, hsa-miR-4672, hsa-miR-4701-3p, hsa-miR-4722-5p,
hsa-miR-4733-5p, hsa-miR-4747-5p, hsa-miR-4768-3p, hsa-miR-4789-3p, hsa-miR-4797-5p, hsa-miR-485-5p, hsa-miR-495-3p, hsa-miR-509-3p, hsa-miR-5196-5p, hsa-miR-542-3p, hsa-miR-5586-3p, hsa-miR-5688, hsa-miR-5692a, hsa-miR-6076, hsa-miR-615-3p, hsa-miR-616-5p, hsa-miR-634, hsa-miR-6512-3p, hsa-miR-6513-5p, hsa-miR-661, hsa-miR-665, hsa-miR-6720-5p, hsa-miR-6736-5p, hsa-miR-6742-3p, hsa-miR-6746-5p,
hsa-miR-6771-5p, hsa-miR-6776-5p, hsa-miR-6797-3p, hsa-miR-6807-3p, hsa-miR-6808-5p, hsa-miR-6812-3p, hsa-miR-6832-5p, hsa-miR-6849-3p, hsa-miR-6855-5p, hsa-miR-6864-3p, hsa-miR-6875-3p, hsa-miR-6884-5p, hsa-miR-6890-5p, hsa-miR-6893-5p, hsa-miR-7153-5p, hsa-miR-7160-5p, hsa-miR-759, hsa-miR-766-3p, hsa-miR-873-3p, hsa-miR-887-5p, hsa-miR-940
